Organism: Homo sapiens
Source: Harmonizome dataset HMDB Metabolites of Enzymes
Set type: metabolite
Association: protein-metabolite associations by manual literature curation
Measurement: association by literature curation

Genes (34):
APOA1, APOA4, APOA5, APOB, APOC3, APOE, CD36, CEL, CES1, CETP, CPT1A, CPT1B, CPT2, DGAT1, DGAT2, LIPA, LIPC, LIPE, LIPF, LIPG, LPL, MGLL, MOGAT1, MOGAT2, MOGAT3,
MTTP, P4HB, PLB1, PNLIP, PNLIPRP1, PNLIPRP2, PNPLA3, PNPLA4, SLC27A1

Gene list: TG(22:2(13Z,16Z)/18:2(9Z,12Z)/18:4(6Z,9Z,12Z,15Z))
Link: http://www.hmdb.ca/metabolites/HMDB54495
